# NLRP8

Organism: Homo sapiens
Source: miEAA, miRTarBase mature

microRNAs (10):
hsa-miR-8485, hsa-miR-362-3p, hsa-miR-329-3p, hsa-miR-4789-5p, hsa-miR-190a-3p, hsa-miR-3941, hsa-miR-1277-5p, hsa-miR-5011-5p, hsa-miR-4789-3p, hsa-miR-603
